Gene list: Proteasome Degradation(Homo sapiens)
Species: Homo sapiens
Database: Harmonizome dataset WikiPathways Pathways 2014
Link: http://www.wikipathways.org/instance/WP183_r81161
Set type: pathway

Genes (66):
- H2AC4 (H2A clustered histone 4)
- H2AC8 (H2A clustered histone 8)
- H2AX (H2A.X variant histone)
- H2AZ1 (H2A.Z variant histone 1)
- HLA-A (major histocompatibility complex, class I, A)
- HLA-B (major histocompatibility complex, class I, B)
- HLA-C (major histocompatibility complex, class I, C)
- HLA-E (major histocompatibility complex, class I, E)
- HLA-F (major histocompatibility complex, class I, F)
- HLA-G (major histocompatibility complex, class I, G)
- HLA-H (major histocompatibility complex, class I, H (pseudogene))
- HLA-J (major histocompatibility complex, class I, J (pseudogene))
- IFNG (interferon gamma)
- MIR5193 (microRNA 5193)
- NEDD4 (NEDD4 E3 ubiquitin protein ligase)
- PSMA1 (proteasome 20S subunit alpha 1)
- PSMA2 (proteasome 20S subunit alpha 2)
- PSMA3 (proteasome 20S subunit alpha 3)
- PSMA4 (proteasome 20S subunit alpha 4)
- PSMA5 (proteasome 20S subunit alpha 5)
- PSMA6 (proteasome 20S subunit alpha 6)
- PSMA7 (proteasome 20S subunit alpha 7)
- PSMB1 (proteasome 20S subunit beta 1)
- PSMB10 (proteasome 20S subunit beta 10)
- PSMB2 (proteasome 20S subunit beta 2)
- PSMB3 (proteasome 20S subunit beta 3)
- PSMB4 (proteasome 20S subunit beta 4)
- PSMB5 (proteasome 20S subunit beta 5)
- PSMB6 (proteasome 20S subunit beta 6)
- PSMB7 (proteasome 20S subunit beta 7)
- PSMB8 (proteasome 20S subunit beta 8)
- PSMB9 (proteasome 20S subunit beta 9)
- PSMC1 (proteasome 26S subunit, ATPase 1)
- PSMC2 (proteasome 26S subunit, ATPase 2)
- PSMC3 (proteasome 26S subunit, ATPase 3)
- PSMC4 (proteasome 26S subunit, ATPase 4)
- PSMC5 (proteasome 26S subunit, ATPase 5)
- PSMC6 (proteasome 26S subunit, ATPase 6)
- PSMD1 (proteasome 26S subunit, non-ATPase 1)
- PSMD10 (proteasome 26S subunit, non-ATPase 10)
- PSMD11 (proteasome 26S subunit, non-ATPase 11)
- PSMD12 (proteasome 26S subunit, non-ATPase 12)
- PSMD13 (proteasome 26S subunit, non-ATPase 13)
- PSMD2 (proteasome 26S subunit ubiquitin receptor, non-ATPase 2)
- PSMD3 (proteasome 26S subunit, non-ATPase 3)
- PSMD4 (proteasome 26S subunit ubiquitin receptor, non-ATPase 4)
- PSMD5 (proteasome 26S subunit, non-ATPase 5)
- PSMD6 (proteasome 26S subunit, non-ATPase 6)
- PSMD7 (proteasome 26S subunit, non-ATPase 7)
- PSMD8 (proteasome 26S subunit, non-ATPase 8)
- PSMD9 (proteasome 26S subunit, non-ATPase 9)
- PSME1 (proteasome activator subunit 1)
- PSME2 (proteasome activator subunit 2)
- PSME3 (proteasome activator subunit 3)
- RPN1 (ribophorin I)
- RPN2 (ribophorin II)
- UBA1 (ubiquitin like modifier activating enzyme 1)
- UBA7 (ubiquitin like modifier activating enzyme 7)
- UBB (ubiquitin B)
- UBC (ubiquitin C)
- UBE2B (ubiquitin conjugating enzyme E2 B)
- UBE2D1 (ubiquitin conjugating enzyme E2 D1)
- UBE2D2 (ubiquitin conjugating enzyme E2 D2)
- UBE2D3 (ubiquitin conjugating enzyme E2 D3)
- UCHL1 (ubiquitin C-terminal hydrolase L1)
- UCHL3 (ubiquitin C-terminal hydrolase L3)
